Disease: neuroendocrine tumor
Species: Caenorhabditis elegans
Database: Alliance of Genome Resources disease annotations
Description: An endocrine gland cancer that has material basis in neuroendocrine cells.
Identifier: DOID:169
Synonyms: neuroendocrine neoplasm; neuroendocrine tumors
Parent terms: is a endocrine gland cancer; is a neuroectodermal tumor
Child terms with annotated genes: small intestine carcinoid neuroendocrine tumor (7); islet cell tumor (11); neuroendocrine carcinoma (41); gastrinoma (5)
Evidence codes: IEA electronic annotation

Associated genes (1):
- crt-1 (Calreticulin): implicated via orthology, IEA based on CALR (Hsa)

Further genes annotated to more specific terms (58):
npr-17, fdgt-1, agt-1, srp-6, acr-21, atm-1, mxl-3, cdh-4, aap-1, xnp-1, F11E6.8, daf-2, cyd-1, set-16, daf-1, dys-1, lam-2, glb-34, epi-1, npr-16, F39H12.3, kin-32, pbrm-1, unc-38, daf-4,
trpa-1, srp-8, pha-4, npr-28, cki-1, hsp-1, srp-7, jmjd-3.2, cyp-44A1, unc-63, R09B5.11, enol-1, acr-3, egl-15, sma-6, mthf-1, acr-8, cki-2, npr-24, glb-14, F59F5.3, pat-3, ced-9, utx-1, let-363,
skpt-1, mxl-1, slt-1, rict-1, eef-2, clc-5, sex-1, cdk-4
